Organism: Homo sapiens
Source: Harmonizome dataset PFOCR Pathway Figure Associations 2023
Set type: pathway

Genes (17):
- RS1 (retinoschisin 1)
- LARS2 (leucyl-tRNA synthetase 2, mitochondrial)
- RHEB (Ras homolog, mTORC1 binding)
- LARS1 (leucyl-tRNA synthetase 1)
- TP53 (tumor protein p53)
- RPS6 (ribosomal protein S6)
- MTOR (mechanistic target of rapamycin kinase)
- MAPK14 (mitogen-activated protein kinase 14)
- RPL22 (ribosomal protein L22)
- SLC2A1 (solute carrier family 2 member 1)
- EEF2K (eukaryotic elongation factor 2 kinase)
- RPL4 (ribosomal protein L4)
- EEF2 (eukaryotic translation elongation factor 2)
- TSC1 (TSC complex subunit 1)
- CSN3 (casein kappa)
- LALBA (lactalbumin alpha)
- TSC2 (TSC complex subunit 2)

Gene list: PMC3118679__F8
Overall results depicted in the networks of AA and glucose transporters and mTOR, Jak2-Stat5, insulin, and AMPK signaling with log2 fold change at 240 relative to -15 d postpartum (Pathway Figure Optical Character Recognition, )
Study: PMC3118679
Link: https://pfocr.wikipathways.org/figures/PMC3118679__F8.html
